Disease: muscular disease
Species: Rattus norvegicus
Database: Rat Genome Database disease ontology annotations
Description: A musculoskeletal system disease that affects the muscles.
Identifier: DOID:0080000
Synonyms: muscle disorder; muscle disorders; muscular diseases
Parent terms: is a musculoskeletal system disease; is a neuromuscular disease
Child terms with annotated genes: Gamstorp-Wohlfart syndrome (1); Chanarin-Dorfman syndrome (2); glycogen storage disease X (1); very long chain acyl-CoA dehydrogenase deficiency (2); Carey-Fineman-Ziter syndrome (2); Marinesco-Sjogren syndrome (2); Ehlers-Danlos syndrome kyphoscoliotic type 2 (1); arthrogryposis multiplex congenita (118); Uruguay faciocardiomusculoskeletal syndrome (1); familial periodic paralysis (7); diaphragm disease (156); systemic primary carnitine deficiency disease (3); myofascial pain syndrome (3); myotonic disease (12); fibromyalgia (18); muscle tissue disease (812); compartment syndrome (2); chronic fatigue syndrome (14); Muscle Cramp (6); Rhabdomyolysis (34); Muscle Rigidity (22); Erythrocyte Lactate Transporter Defect (1); Mitochondrial DNA Depletion Syndrome, Myopathic Form (1); Peripheral Neuropathy, Myopathy, Hoarseness, and Hearing Loss (1); Myalgia (44); Skeletal Muscle Reperfusion Injury (3); Axial Myopathy, Late-Onset (5); Vacuolar Myopathy (4); Musculoskeletal Pain (49); Muscle Weakness (215); Erythrocyte Amp Deaminase Deficiency (1); Craniomandibular Disorders (27); Myopathy with Lactic Acidosis, Hereditary (1); Contracture (52); Singleton Merten Syndrome (2); Muscle Spasticity (234); Late-Onset Carnitine Palmitoyltransferase II Deficiency (1); Congenital Myopathy with Neuropathy and Deafness (1); Skeletal Muscle Injuries (6); tendinitis (7); eosinophilia-myalgia syndrome (2)
Further genes annotated only to more specific terms: 1306
Evidence codes: IEP expression pattern; ISO sequence orthology

Genes annotated directly (34):
- Slco1b2 (solute carrier organic anion transporter family member 1B2): ISO from CTD PMID:15681900
- Ampd1 (adenosine monophosphate deaminase 1): ISO from CTD PMID:11102975
- Crppa (CDP-L-ribitol pyrophosphorylase A): ISO from CTD PMID:22522421
- Htr7 (5-hydroxytryptamine receptor 7): ISO from CTD PMID:17600820
- Tnni2 (troponin I2, fast skeletal type): ISO from CTD PMID:19628585
- Sox6 (SRY-box transcription factor 6): ISO PMID:10760285
- Clu (clusterin): ISO PMID:15912881
- Prkcd (protein kinase C, delta): IEP PMID:9458880
- Il1b (interleukin 1 beta): ISO from CTD PMID:9184656
- Htr3b (5-hydroxytryptamine receptor 3B): ISO from CTD PMID:17600820
- Tubg1 (tubulin, gamma 1): ISO PMID:15912881
- Fabp3 (fatty acid binding protein 3): ISO from CTD PMID:18308699
- Hmgcr (3-hydroxy-3-methylglutaryl-CoA reductase): ISO PMID:21360500; ISO from CTD PMID:23953224
- Lpl (lipoprotein lipase): ISO PMID:7635990
- Megf10 (multiple EGF-like domains 10): ISO from CTD PMID:22101682
- Pygm (glycogen phosphorylase, muscle associated): ISO from CTD PMID:18380285
- Ctsb (cathepsin B): ISO from CTD PMID:7099197
- Gfpt1 (glutamine fructose-6-phosphate transaminase 1): ISO from CTD PMID:29905857
- Smad4 (SMAD family member 4): ISO from CTD PMID:22158539
- Tgfb1 (transforming growth factor, beta 1): ISO from CTD PMID:21152098
- Ttn (titin): ISO from CTD PMID:15802564
- Ppara (peroxisome proliferator activated receptor alpha): ISO from CTD PMID:19683050
- Micu1 (mitochondrial calcium uptake 1): ISO from CTD PMID:24336167
- Rapsn (receptor-associated protein of the synapse): ISO from CTD PMID:9668287
- Hint1 (histidine triad nucleotide binding protein 1): ISO from CTD PMID:22961002
- Ins2 (insulin 2): ISO from CTD PMID:496411
- Itga7 (integrin subunit alpha 7): ISO PMID:9590299
- Eif2ak4 (eukaryotic translation initiation factor 2 alpha kinase 4): ISO from CTD PMID:21239484
- Cpt2 (carnitine palmitoyltransferase 2): ISO PMID:10873395; ISO from CTD PMID:18380285
- Arg1 (arginase 1): ISO from CTD PMID:21239484
- Maoa (monoamine oxidase A): ISO from CTD PMID:15946989
- Xdh (xanthine dehydrogenase): treatment, IEP PMID:9789800
- Csf3 (colony stimulating factor 3): ISO from CTD PMID:7543699
- Alb (albumin): ISO from CTD PMID:4126124

Genes annotated directly: ISO from ClinVar (4):
Ano5, Col6a3, Lama2, Ryr1
